relaxation of muscle
Homo sapiens, Harmonizome dataset GO Biological Process Annotations 2023

A process in which the extent of muscle contraction is reduced. Muscle relaxation can involve a number of processes including the removal of calcium from the cytoplasm to the sarcoplasmic reticulum lumen through the action of Ca2+ ATPases. In some muscles, calcium-independent pathways also play a role in muscle relaxation by decreasing the phosphorylation state of myosin light chain. (Gene Ontology, GO_0090075)

Link: http://amigo.geneontology.org/amigo/term/GO_0090075
Set type: biological process
Association: gene-biological process associations from curated gene annotations
Measurement: association by literature curation

Genes (14):
- ATP1A1 (ATPase Na+/K+ transporting subunit alpha 1)
- ATP1A2 (ATPase Na+/K+ transporting subunit alpha 2)
- ATP1B1 (ATPase Na+/K+ transporting subunit beta 1)
- ATP2A1 (ATPase sarcoplasmic/endoplasmic reticulum Ca2+ transporting 1)
- CAMK2D (calcium/calmodulin dependent protein kinase II delta)
- GSN (gelsolin)
- GSTM2 (glutathione S-transferase mu 2)
- KBTBD13 (kelch repeat and BTB domain containing 13)
- KCNJ2 (potassium inwardly rectifying channel subfamily J member 2)
- P2RX4 (purinergic receptor P2X 4)
- PIK3CA (phosphatidylinositol-4,5-bisphosphate 3-kinase catalytic subunit alpha)
- PLN (phospholamban)
- RGS2 (regulator of G protein signaling 2)
- SLC8A1 (solute carrier family 8 member A1)
